Plasmodium berghei ANKA: curated Gene Ontology annotations
Source: UniProt-GOA
Evidence codes: EXP inferred from experiment; IDA direct assay; IMP mutant phenotype; IPI physical interaction; ISS sequence or structural similarity; TAS traceable author statement

DNA-templated transcription (biological process, GO:0006351)
- ap2-z (Transcription factor AP2-Z): involved in, IMP PMID:35947628

L-arginine import across plasma membrane (biological process, GO:0097638)
- NPT1 (Cationic amino acid transporter 8): involved in, IMP PMID:28205520

L-lysine import across plasma membrane (biological process, GO:0097639)
- NPT1: involved in, IMP PMID:28205520

MCM complex loading (biological process, GO:0140530)
- CDPK4 (Calcium-dependent protein kinase 4): involved in, IMP PMID:28481199

acquisition of nutrients from host (biological process, GO:0044002)
- AQP (Aquaglyceroporin): involved in, IMP PMID:17284593

adhesion of symbiont to host cell (biological process, GO:0044650)
- CSP (Circumsporozoite protein): involved in, IMP PMID:15630135; involved in, IMP PMID:18005753; involved in, IMP PMID:21262960
- PLSCR (Phospholipid scramblase): involved in, IDA PMID:34799567

cell morphogenesis (biological process, GO:0000902)
- PBANKA_1333700 (Phosphodiesterase): involved in, IMP PMID:19779564

cilium organization (biological process, GO:0044782)
- ACT2 (Actin-2): involved in, IMP PMID:21790945

development of symbiont in host (biological process, GO:0044114)
- OMG1 (Ookinete maturation protein 1): involved in, IMP PMID:35947628
- ap2-z: involved in, IDA PMID:34119684; involved in, IMP PMID:35947628
- AQP2 (Aquaporin-2): involved in, IMP PMID:37883438

dormancy maintenance of symbiont in host (biological process, GO:0085015)
- eIK2 (Eukaryotic translation initiation factor 2-alpha kinase 2): involved in, IMP PMID:20584882

endoplasmic reticulum tubular network membrane organization (biological process, GO:1990809)
- SEY1 (Protein SEY1 homolog): involved in, IDA PMID:27484902
- YOP1 (Protein YOP1 homolog): involved in, IDA PMID:27484902; involved in, IMP PMID:32432369

entry into host cell by a symbiont-containing vacuole (biological process, GO:0085017)
- CSP: involved in, IMP PMID:15630135; involved in, IMP PMID:18005753; involved in, IMP PMID:21262960
- BP1 (Berghepain-1): involved in, IMP PMID:28922424

exit from host cell (biological process, GO:0035891)
- ACT2: involved in, IMP PMID:21790945

fertilization (biological process, GO:0009566)
- HAP2 (Hapless 2): involved in, IMP PMID:21209845; involved in, IMP PMID:29212032

fusion of sperm to egg plasma membrane involved in single fertilization (biological process, GO:0007342)
- HAP2: involved in, IMP PMID:21209845; involved in, IMP PMID:29212032

glycerol transmembrane transport (biological process, GO:0015793)
- AQP: involved in, IDA PMID:17284593; involved in, IMP PMID:17284593; involved in, IMP PMID:29330527

glycolytic process (biological process, GO:0006096)
- LDH (L-lactate dehydrogenase): involved in, TAS PMID:12967707

male gamete generation (biological process, GO:0048232)
- ACT2: involved in, IMP PMID:21790945
- PBANKA_1304500 (Protein SOC3): involved in, IMP PMID:28481199
- PBANKA_1442200 (Protein SOC2): involved in, IMP PMID:28481199
- PBANKA_0720200 (Protein SOC1): involved in, IMP PMID:28481199
- CDPK4: involved in, IMP PMID:28481199
- G37 (Sexual stage-specific protein G37): involved in, IMP PMID:29866905

negative regulation of translation (biological process, GO:0017148)
- eIK2: involved in, IMP PMID:20584882

peptidyl-serine dephosphorylation (biological process, GO:0070262)
- UIS2 (Serine/threonine-protein phosphatase UIS2): involved in, IDA PMID:26735921

peptidyl-serine phosphorylation (biological process, GO:0018105)
- eIK2: involved in, IMP PMID:20584882
- PK4 (Eukaryotic translation initiation factor 2-alpha kinase PK4): involved in, IDA PMID:29241041

peptidyl-threonine phosphorylation (biological process, GO:0018107)
- PK4: involved in, IMP PMID:29241041

positive regulation by symbiont of entry into host (biological process, GO:0075294)
- CSP: involved in, IDA PMID:6985745

positive regulation of DNA-templated DNA replication initiation (biological process, GO:0032298)
- PBANKA_1442200: involved in, IMP PMID:28481199
- CDPK4: involved in, IMP PMID:28481199

positive regulation of cell migration (biological process, GO:0030335)
- CDPK3 (Calcium-dependent protein kinase 3): involved in, IMP PMID:16430692

positive regulation of cell motility (biological process, GO:2000147)
- GCbeta (Guanylate cyclase beta): involved in, IMP PMID:17030505; involved in, IMP PMID:19779564
- CDPK5 (Calcium-dependent protein kinase 5): involved in, IMP PMID:32866196
- CDPK3: involved in, IMP PMID:16796674
- CDPK4: involved in, IMP PMID:32866196
- CDPK1 (Calcium-dependent protein kinase 1): involved in, IMP PMID:32866196

positive regulation of cilium movement (biological process, GO:0003353)
- PBANKA_1304500: involved in, IMP PMID:28481199
- CDPK4: involved in, IMP PMID:28481199

positive regulation of development of symbiont in host (biological process, GO:0044129)
- SHLP1 (Shewanella-like protein phosphatase 1): involved in, IMP PMID:23434509
- ACT2: involved in, IMP PMID:24471657
- CSP: involved in, IMP PMID:16207248

positive regulation of developmental process (biological process, GO:0051094)
- CSP: involved in, IMP PMID:16207248

positive regulation of translation (biological process, GO:0045727)
- CDPK1: involved in, IMP PMID:22817984

pyruvate biosynthetic process (biological process, GO:0042866)
- LDH: involved in, IDA PMID:12967707

regulation of mitotic spindle assembly (biological process, GO:1901673)
- PBANKA_1442200: involved in, IMP PMID:28481199
- CDPK4: involved in, IMP PMID:28481199

regulation of translational initiation by eIF2 alpha phosphorylation (biological process, GO:0010998)
- eIK2: involved in, IMP PMID:20584882
- PK4: involved in, IDA PMID:29241041

secretory granule organization (biological process, GO:0033363)
- SHLP1: involved in, IMP PMID:23434509

urea transmembrane transport (biological process, GO:0071918)
- AQP: involved in, IDA PMID:17284593

vacuole organization (biological process, GO:0007033)
- YOP1: involved in, IMP PMID:32432369

water transport (biological process, GO:0006833)
- AQP: involved in, IDA PMID:17284593

5'-methylthioadenosine deaminase activity (molecular function, GO:0090614)
- ADA (Adenosine deaminase): enables, IDA PMID:19728741

ATP binding (molecular function, GO:0005524)
- ACT2: enables, IDA PMID:24743229
- ACT1 (Actin-1): enables, IDA PMID:24743229

ATP hydrolysis activity (molecular function, GO:0016887)
- ACT2: enables, IDA PMID:24743229; enables, EXP PMID:31199804
- ACT1: enables, IDA PMID:24743229
- BIP (Endoplasmic reticulum chaperone BIP): enables, ISS

DNA binding (molecular function, GO:0003677)
- ap2-z: enables, IDA PMID:35947628

L-arginine transmembrane transporter activity (molecular function, GO:0061459)
- NPT1: enables, IMP PMID:28205520

L-lactate dehydrogenase (NAD+) activity (molecular function, GO:0004459)
- LDH: enables, IDA PMID:12967707

L-lysine transmembrane transporter activity (molecular function, GO:0015189)
- NPT1: enables, IMP PMID:28205520

MCM complex binding (molecular function, GO:1904931)
- CDPK4: enables, IDA PMID:28481199

NAD binding (molecular function, GO:0051287)
- LDH: enables, IDA PMID:12967707

RNA ligase (GTP) activity (molecular function, GO:0170057)
- RTCB (RNA-splicing ligase RTCB): enables, ISS

RNA polymerase II CTD heptapeptide repeat kinase activity (molecular function, GO:0008353)
- CRK2 (Cyclin-dependent kinase 2 homolog): enables, ISS

adenosine deaminase activity (molecular function, GO:0004000)
- ADA: enables, IDA PMID:19728741

arginase activity (molecular function, GO:0004053)
- ARG (Arginase): enables, IMP PMID:19218089; enables, ISS

double-stranded DNA 3'-5' DNA exonuclease activity (molecular function, GO:0008311)
- APE1 (DNA-(apurinic or apyrimidinic site) endonuclease): enables, ISS

eukaryotic translation initiation factor 2alpha kinase activity (molecular function, GO:0004694)
- eIK2: enables, IMP PMID:20584882

glycerol channel activity (molecular function, GO:0015254)
- AQP: enables, IDA PMID:17284593; enables, IMP PMID:29330527; enables, IMP PMID:17284593

guanylate cyclase activity (molecular function, GO:0004383)
- GCbeta: enables, ISS

oxidoreductase activity (molecular function, GO:0016491)
- LDH: enables, IDA PMID:12967707

phosphatase activity (molecular function, GO:0016791)
- SHLP1: enables, IDA PMID:23434509

phosphopyruvate hydratase activity (molecular function, GO:0004634)
- ENO (Enolase): enables, ISS

protein binding (molecular function, GO:0005515)
- PK4: enables, IPI with UniProtKB:A0A509AJG0 PMID:29241041
- PLSCR: enables, IPI with UniProtKB:Q8C196 PMID:34799567
- BIP: enables, IPI with UniProtKB:A0A509AMC3 PMID:29241041

protein serine kinase activity (molecular function, GO:0106310)
- CDPK5: enables, ISS
- CDPK3: enables, ISS
- PK4: enables, EXP PMID:29241041
- PKG (cGMP-dependent protein kinase): enables, ISS
- CDPK4: enables, EXP PMID:15137943
- CDPK1: enables, ISS
- CRK2: enables, ISS
- CDPK6 (Calcium-dependent protein kinase 6): enables, ISS

protein serine/threonine phosphatase activity (molecular function, GO:0004722)
- UIS2: enables, IDA PMID:26735921

serine-type endopeptidase activity (molecular function, GO:0004252)
- PIMMS2 (Subtilisin-like protease PIMMS2): enables, ISS

urea transmembrane transporter activity (molecular function, GO:0015204)
- AQP: enables, IDA PMID:17284593

water channel activity (molecular function, GO:0015250)
- AQP: enables, IDA PMID:17284593

cell surface (cellular component, GO:0009986)
- ENO: located in, EXP PMID:24474798; located in, EXP PMID:21949403
- PB45/48 (Gametocyte surface protein P45/48): located in, EXP PMID:11163248

chromosome (cellular component, GO:0005694)
- ap2-z: located in, EXP PMID:35947628
- CDPK4: located in, EXP PMID:28481199

cytoplasm (cellular component, GO:0005737)
- CDPK5: located in, ISS
- CDPK3: located in, EXP PMID:16430692
- ENO: located in, EXP PMID:21949403
- ACT2: located in, IDA PMID:24471657; located in, IDA PMID:21790945
- CSP: located in, EXP PMID:16207248
- PKG: located in, EXP PMID:19779564; located in, EXP PMID:27425827
- ACT1: located in, IDA PMID:21790945
- PMVII (Plasmepsin VII): located in, ISS
- CDPK4: located in, IDA PMID:28481199; located in, EXP PMID:30315162
- CDPK1: located in, ISS
- CRK2: located in, ISS
- RTCB: located in, ISS

cytoplasmic stress granule (cellular component, GO:0010494)
- eIF2alpha (Eukaryotic translation initiation factor 2 subunit 1): located in, IMP PMID:20584882

endomembrane system (cellular component, GO:0012505)
- AQP2: located in, IDA PMID:37883438

endoplasmic reticulum (cellular component, GO:0005783)
- SHLP1: located in, IDA PMID:23434509
- POFUT2 (GDP-fucose protein O-fucosyltransferase 2): located in, ISS
- BIP: located in, EXP PMID:29241041

endoplasmic reticulum membrane (cellular component, GO:0005789)
- PK4: located in, IMP PMID:29241041
- PKG: located in, ISS
- YOP1: located in, IMP PMID:32432369
- BIP: located in, IMP PMID:29241041

eukaryotic translation initiation factor 2 complex (cellular component, GO:0005850)
- eIF2alpha: part of, ISS

external side of plasma membrane (cellular component, GO:0009897)
- CSP: located in, IDA PMID:16207248; located in, IDA PMID:6985745; located in, IDA PMID:21262960

extracellular region (cellular component, GO:0005576)
- ICP (Falstatin): located in, EXP PMID:20361051

extrinsic component of membrane (cellular component, GO:0019898)
- SHLP1: located in, IDA PMID:23434509

host cell cytoplasm (cellular component, GO:0030430)
- pTKL (Inactive protein tyrosine kinase pTKL): located in, IDA PMID:31148576
- ICP: located in, EXP PMID:20361051

host cell plasma membrane (cellular component, GO:0020002)
- CDPK1: located in, ISS

membrane (cellular component, GO:0016020)
- CDPK4: located in, IDA PMID:28481199
- CDPK1: located in, ISS

mitochondrion (cellular component, GO:0005739)
- APE1: located in, ISS
- APN1 (Apurinic-apyrimidinic endonuclease 1): located in, IDA PMID:33711786

nucleus (cellular component, GO:0005634)
- ap2-z: located in, IDA PMID:34119684
- ENO: located in, EXP PMID:21949403
- ACT1: located in, IDA PMID:21790945
- CDPK4: located in, IDA PMID:28481199
- RTCB: located in, ISS

plasma membrane (cellular component, GO:0005886)
- HAP2: located in, IMP PMID:21209845; located in, IMP PMID:29212032
- CDPK5: located in, ISS
- ENO: located in, ISS
- CSP: located in, EXP PMID:6985745; located in, EXP PMID:21262960; located in, EXP PMID:15630135
- NPT1: located in, IDA PMID:28205520; located in, IDA PMID:21752110
- PB45/48: located in, EXP PMID:11163248
- PIMMS2: located in, EXP PMID:28559405
- AQP: located in, IDA PMID:17284593; located in, IDA PMID:29330527
- CDPK1: located in, IMP PMID:22817984
- PLSCR: located in, IDA PMID:34799567
- G37: located in, IDA PMID:29866905

symbiont-containing vacuole (cellular component, GO:0020003)
- pTKL: located in, IDA PMID:31148576

symbiont-containing vacuole membrane (cellular component, GO:0020005)
- CDPK1: located in, ISS

vacuole (cellular component, GO:0005773)
- ENO: located in, ISS
